X-linked spinocerebellar ataxia 1
Rattus norvegicus, Rat Genome Database disease ontology annotations

An X-linked cerebellar ataxia characterized by hypotonia at birth, delayed motor development, gait ataxia, difficulty standing, dysarthria, and slow eye movements that has material basis in hemizygous mutation in the ATP2B3 gene on chromosome Xq28.

Identifier: DOID:0111829
Synonyms: ATP2B3-RELATED DISORDER; Olivopontocerebellar Atrophy, X-Linked; OPCAX; OPCA, X-Linked; SCAX1; X-linked progressive cerebellar ataxia
Parent terms: is a X-linked recessive disease; is a X-linked cerebellar ataxia; is a olivopontocerebellar atrophy; is a Spinocerebellar Ataxias
Evidence codes: ISO sequence orthology

Genes annotated directly (5):
- Phka1 (phosphorylase kinase regulatory subunit alpha 1): ISO from ClinVar PMID:26242992
- Atp2b3 (ATPase plasma membrane Ca2+ transporting 3): ISO from CTD; ISO from OMIM; ISO from ClinVar PMID:10797423
- Nhsl2 (NHS-like 2): ISO from ClinVar PMID:26242992
- Rtl9 (retrotransposon Gag like 9): ISO from ClinVar PMID:26242992
- Amer1 (APC membrane recruitment protein 1): ISO from ClinVar PMID:26242992
